Panel: Sarcoma non-soft tissue
Species: Homo sapiens
Database: PanelApp Australia gene panels (green: diagnostic grade; amber: borderline; red: low evidence)
Description: This panel contains genes associated with non-soft tissue sarcoma. Only ‘Green’ genes should be tested and analysed for clinical testing, as they have sufficient peer-reviewed published evidence of association with non-soft tissue sarcoma and are clinically actionable for diagnostic and/or predictive genetic testing. Ensure testing includes copy number variant (CNV) analysis, as CNVs contribute to a clinically significant proportion of pathogenic variants associated with familial risk of cancer. This panel has been compared against the Genomics England PanelApp and aligned with any assessments by ClinGen. This panel has been developed under the guidance of experts in cancer genetics (Dr Helen Mar Fan and Dr Nicola Poplawski).
Parent terms: is a Cancer Predisposition

Genes on the panel (7):
- EXT1 (exostosin glycosyltransferase 1): green, (monoallelic; Sarcoma, MONDO:0005089; Exostoses, multiple, type 1, MONDO:0007585)
- RECQL4 (RecQ like helicase 4): green, (biallelic; Sarcoma, MONDO:0005089; Rothmund-Thomson syndrome type 2, MONDO:0016369)
- RB1 (RB transcriptional corepressor 1): green, (monoallelic; Sarcoma, MONDO:0005089; Retinoblastoma, MONDO:0008380)
- EXT2 (exostosin glycosyltransferase 2): green, (monoallelic; Sarcoma, MONDO:0005089; Exostoses, multiple, type 2, MONDO:0007586)
- WRN (WRN RecQ like helicase): green, (biallelic; Sarcoma, MONDO:0005089; Werner syndrome, MONDO:0010196)
- TP53 (tumor protein p53): green, (monoallelic; Sarcoma, MONDO:0005089; Li-Fraumeni syndrome, MONDO:0018875)
- BLM (BLM RecQ like helicase): green, (biallelic; Sarcoma, MONDO:0005089; Bloom syndrome, MONDO:0008876)
